GO term: negative regulation of regulatory T cell differentiation
Species: Gallus gallus
Database: Gene Ontology annotations
Description: Any process that stops, prevents, or reduces the rate of differentiation of regulatory T cells.
Identifier: GO:0045590
Synonyms: down regulation of regulatory T cell differentiation; down-regulation of regulatory T cell differentiation; downregulation of regulatory T cell differentiation; negative regulation of regulatory T lymphocyte differentiation; negative regulation of regulatory T-cell differentiation; negative regulation of regulatory T-lymphocyte differentiation
Parent terms: is a negative regulation of T cell differentiation; is a regulation of regulatory T cell differentiation
Regulates: negatively regulates regulatory T cell differentiation
Aspect: biological process
Evidence codes: IEA electronic annotation

Genes annotated directly (1):
- IRF1 (interferon regulatory factor 1): involved in, IEA
